# renal vesicle formation

Organism: Mus musculus
Source: Gene Ontology annotations
Aspect: biological process
Evidence codes: IMP mutant phenotype

The developmental process pertaining to the initial formation of the renal vesicle from condensed mesenchymal cells. The renal vesicle is the primordial structure of the nephron epithelium, and is formed by the condensation of mesenchymal cells.

Genes annotated directly (2):
- Ctnnb1 (catenin beta 1): acts upstream of or within, IMP PMID:17537789
- Wnt4 (WNT family member 4): acts upstream of or within, IMP PMID:16054034

Further genes annotated to more specific terms (4):
- Fmn1 (formin 1)
- Kif26b (kinesin family member 26B)
- Sall1 (spalt like transcription factor 1)
- Smo (smoothened, frizzled class receptor)

Identifier: GO:0072033
Parent terms: is a anatomical structure formation involved in morphogenesis; part of renal vesicle morphogenesis
Child terms with annotated genes: metanephric renal vesicle formation (4)
